C1Q deficiency
Homo sapiens, GenCC gene-disease validity submissions

Identifier: MONDO:0013343

Genes (3):
- C1QB (complement C1q B chain): definitive (unknown, ClinGen); strong (autosomal recessive, Labcorp Genetics (formerly Invitae)) PMID:2894352 PMID:23651859
- C1QA (complement C1q A chain): moderate (autosomal recessive, Ambry Genetics); strong (autosomal recessive, Labcorp Genetics (formerly Invitae)) PMID:7594474 PMID:8840296
- C1QC (complement C1q C chain): strong (autosomal recessive, Ambry Genetics); strong (autosomal recessive, Labcorp Genetics (formerly Invitae)) PMID:8630118 PMID:19965977
